Compound: PD230576
Species: Homo sapiens
Database: Probes & Drugs

Targets (5):
- CYP1A2 (cytochrome P450 family 1 subfamily A member 2): biochemical pActivity 5.6
- CYP2C19 (cytochrome P450 family 2 subfamily C member 19): biochemical pActivity 6.2
- KMT2A (lysine methyltransferase 2A): biochemical pActivity 4.65
- MEN1 (menin 1): biochemical pActivity 4.65
- RORC (RAR related orphan receptor C): biochemical pActivity 5.15
